Organism: Mus musculus
Source: MSigDB 2026.2.Mm, Mammalian Phenotype Ontology

Members (10):
Gli2, Wnt7b, Adra2b, Ccn2, Pdgfra, Foxm1, Fgf9, Wnt2, Crh, Cilk1

Gene list: MP_ABNORMAL_MESENCHYMAL_CELL_PROLIFERATION_INVOLVED_IN_LUNG_DEVELOPMENT
anomaly in the ability of the differentiating lung mesenchymal cell population to undergo expansion by cell division in the developing lung
Exact source: MP:0011146
